AM-630
Homo sapiens, DSigDB

Evidence: ChEMBL activity

Targets (4):
- TSHR (thyroid stimulating hormone receptor): Potency 6309.6 nM
- ALDH1A1 (aldehyde dehydrogenase 1 family member A1): Potency 5011.9 nM
- CYP3A4 (cytochrome P450 family 3 subfamily A member 4): AC50 5011.87 nM; Potency 5011.9 nM
- CYP1A2 (cytochrome P450 family 1 subfamily A member 2): AC50 15848.9 nM
